Organism: Mus musculus
Source: miEAA, miRTarBase mature

microRNAs (2):
mmu-miR-129-5p, mmu-miR-709

microRNA set: Itgb6
